Curated Gene Ontology annotations of one organism
Evidence codes: ISS sequence or structural similarity

mitochondrial inner membrane (cellular component, GO:0005743)
- MT-CYB (Cytochrome b): located in, ISS

Organism: Artibeus obscurus
